Organism: Dictyostelium discoideum
Source: Gene Ontology annotations
Aspect: biological process
Evidence codes: IBA biological aspect of ancestor; IEA electronic annotation; IMP mutant phenotype

Genes annotated directly (4):
- clc (clathrin light chain): acts upstream of or within, IMP PMID:14617352
- clmA (ANTH domain-containing protein): involved in, IEA
- chcA (clathrin heavy chain): acts upstream of or within, IMP PMID:14617352
- hipA (ENTH domain-containing protein): involved in, IBA

GO term: clathrin coat assembly
The process that results in the assembly of clathrin triskelia into the ordered structure known as a clathrin cage.
Identifier: GO:0048268
Synonyms: clathrin cage assembly
Parent terms: is a protein-containing complex assembly
